Set: MACC1
Species: Homo sapiens
Database: Harmonizome dataset Pathway Commons Protein-Protein Interactions
Description: metastasis associated in colon cancer 1. MACC1 is a key regulator of the hepatocyte growth factor (HGF; MIM 142409)-HGF receptor (HGFR, or MET; MIM 164860) pathway, which is involved in cellular growth, epithelial-mesenchymal transition, angiogenesis, cell motility, invasiveness, and metastasis. Expression of MACC1 in colon cancer (MIM 114500) specimens is an independent prognostic indicator for metastasis formation and metastasis-free survival (Stein et al., 2009 [PubMed 19098908]).[supplied by OMIM, Mar 2009] (NCBI Entrez Gene Database, 346389)
Link: http://www.ncbi.nlm.nih.gov/gene/346389
Set type: interacting protein
Association: protein-protein associations from low-throughput or high-throughput protein-protein interaction data
Measurement: association by data aggregation

Genes (81):
ACLY, AHCY, AIFM1, C10orf90, CCT3, CCT4, CCT5, CLPX, COPB1, CYB5R4, DARS2, DDX17, DDX39B, DDX3X, DDX3Y, DDX4, DDX5, DNAJA1, DNAJA2, DNAJA3, DNAJB11, EEF1A1, EEF1A1P5, EEF1A2, FASLG,
FASN, FUS, GTF2I, HAX1, HBD, HNRNPF, HNRNPH1, HNRNPH2, HNRNPUL1, HSP90AA1, HSP90AB1, HSP90B1, HSPA4, HSPD1, KIF5B, MAN1B1, MATR3, MCM2, MYH9, OCIAD2, PCMT1, POLR2A, POLR2B, PRDX1, PRDX2,
PRDX4, PSIP1, PSMD12, PSPC1, ROCK2, RPSA, RUVBL1, RUVBL2, SARNP, SEC24C, SEC31A, SERPINA12, SFPQ, SNRPA, SPAG17, SPATA7, TCP1, TFG, TIMM50, TRIM28, TSLIG3B, TUBA1A, TUBA1C, TUBB, TUBB2A,
TUBB4B, TUBB6, USP9X, VCP, VPS54, YWHAE
